# PMC5309579-PHY2-5-e13133-s006.docx-0-Supplementary Table 6 Top 20 Annotated Genes Up Regulated In EE Males Compared To EE Females 1

Organism: Homo sapiens
Source: Enrichr library Rummagene signatures
Set type: gene sets mined from supplementary tables of open-access papers
Resource: https://rummagene.com/

Labelled up (20):
AARS1, CEPT1, CNIH4, DDR1, EPB41L1, FDFT1, HIP1R, JMJD1C, LRP11, MED28, NCKAP5L, NNAT, OSBP, OXR1, PDE4DIP, SLC1A3, SLC25A39, SYNPR, TECR, TMEM65

Study: PMC5309579
